# amyotrophic lateral sclerosis type 10

Organism: Saccharomyces cerevisiae S288C
Source: Alliance of Genome Resources disease annotations
Evidence codes: IEA electronic annotation

An amyotrophic lateral sclerosis that has material basis in mutation in the TARDBP gene on chromosome 1.

Associated genes (2):
- PBP1 (Pbp1p): implicated via orthology, IEA based on ATXN2 (Hsa)
- SOD1 (superoxide dismutase SOD1): implicated via orthology, IEA based on SOD1 (Hsa)

Identifier: DOID:0060201
Synonyms: ALS10; amyotrophic lateral sclerosis 10; AMYOTROPHIC LATERAL SCLEROSIS 10 WITH OR WITHOUT FRONTOTEMPORAL DEMENTIA
Parent terms: is a amyotrophic lateral sclerosis
